# PROLIFERATION NODE1606

Organism: Homo sapiens
Source: SignatureDB (Staudt laboratory)

Genes (37):
APRT, CLIC1, NOP53, GNG5, HDAC1, HNRNPAB, HNRNPF, MBD2, NONO, OXA1L, P4HB, PABPC1, PABPC3, PDIA3, PLP2, PPIB, PTBP1, RLIM, RPL12, RPL13, RPL13A, RPL18A, RPL29, RPL3P7, RPL8, RPLP0, RPN2, RPS17P16, RPS19, RPS2, RPS26, RPS3, RPS5, SEC61A1, SERP1, TAGLN2, UXT
